hemochromatosis type 2B
Homo sapiens, Alliance of Genome Resources disease annotations

A hemochromatosis type 2 that has material basis in homozygous mutation in the HAMP gene on chromosome 19q13.

Identifier: DOID:0111032
Synonyms: HAMP-RELATED CONDITION; HFE2B
Parent terms: is a hemochromatosis type 2
Evidence codes: IAGP association of genotype and phenotype; IEA electronic annotation

Associated genes (1):
- HAMP (hepcidin antimicrobial peptide): implicated via orthology, IEA based on Hamp (Mmu) | implicated, IAGP
